Organism: Rattus norvegicus
Source: Rat Genome Database disease ontology annotations
Evidence codes: ISO sequence orthology

Genes annotated directly (2):
- Mir146a (microRNA 146a): susceptibility, ISO PMID:30642347
- Il10 (interleukin 10): ISO PMID:24717969

Disease: Pregnancy-associated Malaria
The co-occurrence of pregnancy and malaria caused by Plasmodium falciparum.
Identifier: DOID:9008227
Synonyms: PAM
Parent terms: is a Plasmodium falciparum malaria; is a Parasitic Pregnancy Complications
